hypotonic response (GO:0006971)
Rattus norvegicus, miEAA, GO Annotations indirect mature

microRNAs (1):
rno-miR-92a-3p
